# porphyrin-containing compound biosynthetic process

Organism: Drosophila melanogaster
Source: Gene Ontology annotations
Aspect: biological process
Evidence codes: IEA electronic annotation

The chemical reactions and pathways resulting in the formation of any member of a large group of derivatives or analogs of porphyrin. Porphyrin consists of a ring of four pyrrole nuclei linked each to the next at their alpha positions through a methine group.

Genes annotated directly: involved in, IEA (4):
- Ppox (Protoporphyrinogen oxidase)
- Urod (Uroporphyrinogen decarboxylase)
- Coprox (Coproporphyrinogen oxidase)
- Hmbs (Hydroxymethylbilane synthase)

Further genes annotated to more specific terms (10):
Alas, CG3803, CG5532, Cox10, FeCH, fh, HisT, Pbgs, Uros1, Uros2

Identifier: GO:0006779
Parent terms: is a porphyrin-containing compound metabolic process; is a tetrapyrrole biosynthetic process
Child terms with annotated genes: uroporphyrinogen III biosynthetic process (2); heme biosynthetic process (14)
